Organism: Homo sapiens
Source: ChIP-Atlas target genes
Method: ChIP-seq peaks within 1 kb of the transcription start site, averaged over public experiments; at most 1,000 genes are listed

Genes ranked by mean peak score (1000):
TDRD7, MTRNR2L2, MTRNR2L8, PGK1, ZNF555, SLC9D1, DCUN1D2, GBA1, GLI4, RAB14, GSN, SLC39A13, KCTD18, RNF187, NDUFS7, P4HA1, MTF2, POLR3H, TEAD1, ARFGEF2, LRRC37A3, HIBADH, SLC35A4, APBB3, ARHGDIA,
SEC24B, POLR2J3, MRPL40, HIRA, GATAD2A, STX16, USP32, NOTCH2NLC, THAP9, SEC31A, RPS29, TIMM17A, VPS9D1, NME1-NME2, NME1, TXLNA, MIS18BP1, TIPARP, SKIC2, NELFE, GOLGA7, RCOR3, MED23, YTHDF2, RAD52,
POR, SPATC1L, ZNF77, ATAD2, SNX16, HUS1, PAXBP1, RPS19, MRPS23, HEXIM1, RING1, COPS7A, NOTCH2, TXNIP, DPY19L4, EIF2D, PSMG3, PGAM5, NBN, GSTA4, TRMT2A, RANBP1, NUF2, DCP1B, DCLRE1B,
AP4B1, ASPSCR1, TMEM222, GTF2IRD2B, PFDN4, TOP3B, DNAJC5, NOXA1, CLTC, SMARCD2, MRI1, AURKAIP1, NOTCH2NLA, PPM1D, PRAME, ZER1, CERCAM, THEM6, ZNF316, DDX59, SLC24A1, INTS14, RGPD2, RGPD1, TRAPPC9,
PLEKHG2, LAMP1, LZTR1, EBAG9, THAP7, MIOS, TPR, ODR4, TMEM248, ING4, INTS1, DNAJB12, CTNNB1, CASC3, WDR11, ITGB3BP, EFCAB7, DGCR8, ATP5F1E, TTLL4, DCP1A, CAMTA1, GTF2H4, DRAP1, C11orf68,
SBK2, PPIL2, CRKL, CYB561D1, ZBTB7B, VPS37C, DCAF10, RPS14, CIZ1, UTP3, DMAP1, PHF3, PRRC2B, USP42, ZNF410, MRPL38, NOTCH2NLB, D2HGDH, SNX17, EIF2B4, CPSF1, ZNF76, NBPF1, EXD2, GUCY1A1,
GCLM, NTAQ1, NCOA3, CCDC106, APPBP2, PSEN2, DHX8, ATXN7L2, LRRC59, HNRNPH1, SF3A3, PTPN4, NUP214, MYL12B, MAPK1IP1L, LRP6, SNRPE, TRIP4, ATR, PPFIA3, CDT1, C19orf73, FBXO48, APLF, CCDC91,
ZNF623, TRIM37, CHD1L, ARL8B, GAA, DGAT1, UBE2I, SLC25A51, FRA10AC1, RNF216, ZNF384, RPL37, INTS2, TCF12, MRPL44, ZBTB45, CREBL2, IPO13, BIRC5, RUVBL2, GYS1, IBA57, DSTYK, PSMD6, FBRS,
ENOSF1, ADPRS, KANSL3, TIGD6, HMGXB3, COX16, KLHL18, KIF9, FAM228B, SLX9, OPA1, NDUFC2-KCTD14, NDUFC2, TMEM41A, FBXO4, IDUA, BMS1, KAT6A, NFYC, SLC33A2, STAT6, ASB6, IL6ST, STAT3, SPG21,
BACC1, SLC25A40, DBF4, ANKRD12, ZNF341, SLBP, CFAP418, GTF2H3, EIF2B1, ITFG2, CHAMP1, ZNF572, SLX1B, SLX1A, BOLA2B, BOLA2, BIRC6, CCDC97, ALG10B, SCAP, MATCAP2, SEC14L1, PAFAH2, OCEL1, ZMPSTE24,
PRKAB2, CSTF1, AURKA, SCRIB, FAM3C, CWC25, RBBP5, RPL27, TACO1, DNAJC11, CCDC88A, DDX18, DHDDS, FZD1, MAPK1, MTFR2, ARHGEF12, EIF4ENIF1, MED15, UBE2L3, SLC16A1, ADRM1, MLEC, SNX8, C6orf89,
BCAS3, WASHC5, NSMCE2, DHX40, KDM1A, SPART, REXO4, ZNF558, FNTA, FAM149B1, ECD, BOLA2-SMG1P6, GET4, SELENOH, RBKS, COA6, BABAM2, CALM2, LY6K, GTF2H2C_2, HIPK1, KMT5B, PIGO, DUS1L, RMND1,
EIF1AD, BANF1, DCPH1, RPS8, MACROD1, WDR74, MRPL48, TEFM, VMA12, POLDIP2, CCZ1B, VPS33A, CCDC57, ATP5MC2, YBEY, MCM3AP, INTS12, GSTCD, CCDC107, USP4, CALR, SLC35E2A, SSBP1, RAPGEF6, PIGW,
MYO19, CYB5R4, SMG8, ZC3H6, ESYT2, DUSP16, PPP1R13L, POLR1G, LMNA, BEND3, VARS1, GTF2H2C, TRIB1, PYROXD1, PPP1CB, UMAD1, TFAM, TRUB2, KIAA1586, COQ4, TMEM250, HIKESHI, ZNF487, TTC4, PCID2,
CUL4A, AP5Z1, FOXJ3, PPP6R1, EIF2AK1, DTWD2, BNIP1, GARS1, INTS15, EPS8, NDUFS3, KBTBD4, TBCD, GFUS, MOB3A, IZUMO4, MAFA, BAG6, TPRKB, RGL1, ATAD3A, ARPC5, VDAC2, SCNM1, LYSMD1,
PARL, SRSF11, NME2, FRMD8, RAD50, RGS9, MIEN1, PIEZO1, DNAJC10, ZCCHC4, DPY19L1, MITD1, DSCC1, C2orf42, MRPL58, BRIP1, SASS6, CDK11A, NADK2, LARP1, AARS2, QKI, DRG2, DYRK4, DDX1,
TMEM242, JRK, GTF2H2, LAMTOR5, CENPS-CORT, CENPS, VTA1, NMBR, SDHAF3, RASGRP1, SRRT, RNF220, DNAJC9, CEP135, XYLB, PCBP2, ZNF696, SNAP29, PI4KA, FAM156B, FAM156A, ZNF639, LSM14B, EIF3D, THEM4,
BHLHE40, WDHD1, SOCS4, ANKRD36C, C17orf75, ZC3H3, C2CD5, BPTF, NDST2, TMEM267, IFT46, ERLIN2, NUDT18, B4GALT7, TMEM184A, STX6, CIPC, ZNF180, RWDD3, ARMH3, MTHFD2L, PSMF1, PEX3, COMMD7, ADAT2,
CRBN, TBC1D13, ZSCAN25, HGS, ARL16, RPAP3, NARF, FAM227B, DTWD1, GUCY1B1, RUVBL1, BCAP29, ADK, PMS2, AIMP2, ZDHHC4, ALG10, DPP8, RPS20, STAT1, RAC1, DHRS13, MMAA, MDM4, CAND1,
PIGC, LSM2, AXL, TEX14, RAD51C, KLHL12, CYBC1, HEXA, FCHSD2, VTI1B, SPSB2, AEBP2, RTF2, RIMBP3C, RIMBP3B, ICE2, BRPF1, TP53I3, SLC44A1, INKA2, DDX20, TUBD1, RPS6KB1, FAM220A, TMEM106B,
TMBIM4, RAD51D, ATG5, THOC3, ZFP62, MISO1, ANKRD31, PSMD9, HPD, RPL5, SF3B6, SF3B2, PLK3, SEC13, ZNF251, SCAND1, RIN1, ZFPL1, CDCA5, RNFT1, COMMD5, ZNF787, ZNF57, UGDH, BORCS5,
DYNLT2, SSNA1, ERMARD, ANAPC2, IFT38, CCNL1, NT5C, MAF1, KCTD9, CDCA2, NDUFB7, INO80B, DIAPH1, AFTPH, WASHC2C, RAD54L2, BOLA3, FAF1, BLOC1S5, NRAS, TM2D1, HSPE1-MOB4, HSPE1, HSPD1, CYREN,
SLC71A1, TAS1R1, NOL9, ADIPOR2, PPP1R18, KDELR2, FBXL18, ATP6V1H, SAV1, MKRN2, CSDE1, ATG101, NSUN6, INTS4, COMMD2, DNM1L, TRMO, HS1BP3, TOR1AIP1, TMEM229B, ZNF3, PHIP, HIP1, TSN, PURB,
SLC25A24, HEMK1, TSEN54, CASKIN2, SEC11A, ETV6, C7orf25, LTN1, INO80C, CDK11B, ZSCAN22, SLC25A32, KIF21A, DCAF13, KIFBP, PRKAR1A, PDE2A, PALS1, EEF1AKMT2, CALM1, TRAM2, YJU2, CELF1, NOL7, ANKRD40,
VPS45, TAF13, MTDH, CIAO3, RBM34, SYNRG, HMGB1, FBXW8, PCM1, EFTUD2, DNAAF19, CREM, GOSR2, SMN2, SMN1, RAB11A, RPS7, AATF, SUPV3L1, SUN2, SPHK2, RPL18, VPS28, KAT5, ZNG1E,
AFF4, SAR1B, RABGGTA, JUND, MTMR9, MOB4, SRRD, HPS4, SLC52A2, FBXL6, PIGH, WASHC2A, FNIP1, ZNF746, RFX1, RCE1, NELFB, CFAP410, ZNF7, USP54, ASB1, PSME3, SLC38A10, RGPD8, RGPD5,
NSUN4, ADCK5, VWA7, TRAPPC3, RABL2B, PANK3, NUDCD3, MTIF2, RDX, USPL1, GOLGA3, FEM1B, ABI2, USP36, FUT8, ADCK1, RIMOC1, TEX22, SNRPD3, GUCD1, CZIB, WDR89, NDC80, METTL4, TRAP1,
TPGS1, TMED7-TICAM2, TMED7, MRPS16, ZNF148, DNAAF2, ANGEL1, RNF19A, ZNF165, EIF2S1, ATP6V1D, SOD2, TSLIG3A, AGL, SLC33A1, RPL38, MTR, DDHD2, RBM15, TSLIG3B, LRP2BP, GNB2, ANKRD37, PIGX, PAXX,
MRPS15, HNRNPD, CEP19, RBM25, SAAL1, RMDN2, RANBP2, FOXK2, ERCC5, CCDC174, USP35, SRFBP1, KCTD21, CAAP1, RBSN, KXD1, SRD5A3, PSMD3, FRG1, TM7SF2, CDK5RAP1, AGK, RPIA, CIB2, TRMT61B,
CTDP1, CCDC59, STX18, POLR2G, ZFAND2A, PSMG2, MICU2, TRDMT1, SMIM12, TSPAN10, TBL3, PYCR3, PFN4, NPLOC4, C1RL, MAPK8IP3, GCLC, ALG6, TM7SF3, PDCD6, ARHGAP22, RNF135, DAGLA, CEP83, PSMD12,
FNTB, PABPC1, SNF8, FAM133B, AQR, TMEM170B, KLHL20, MEMO1, ZNF517, GLCCI1, EIF3C, UGGT1, BCL2L1, ASH2L, TOR1A, STAM2, HERC1, ANXA5, TATDN3, NSL1, TM9SF1, STYXL1, DENND6A, ACYP2, ZSCAN30,
SLC25A16, IGSF9, B3GAT3, CGGBP1, SRI, NDUFAF1, ACBD6, RDH14, DPP9, NOL11, COPS4, NKIRAS1, THADA, CYP20A1, C3orf38, ARHGAP19, TAF1B, MAN2C1, IQCH, DDX41, AAGAB, TSFM, RNPS1, NDRG1, ZC3H15,
SLC1A4, NOLC1, NMNAT1, LZIC, HPS5, GTF2H1, TMEM65, TMEM37, RABIF, FAM120B, ZNF25, STMP1, KIF1B, TBC1D30, GNS, SECISBP2, POLR2M, NUP54, NUDT9, FASTKD4, NCBP2AS2, NCBP2, SRSF1, POP7, MTERF1,
MRPL12, WDR27, PPIB, DIDO1, C6orf120, NCOA5, MLF2, CHSY1, ARAP2, AHCYL1, MRPL16, NFIB, S100A2, NAA60, FBXL13, CACTIN, ARMC10, AMZ2, WTAP, PIP4K2B, GTPBP10, TOMM40, PRCC, TOMM22, RNMT,
PUF60, NR1H3, MIMS1, ZNF593, URGCP, UBE2D4, C1orf232, ZNF408, ARHGAP1, C1orf53, ANKRD36, ACP2, ZSCAN9, HECTD1, USP17L5, USP17L30, USP17L29, USP17L28, USP17L27, USP17L26, USP17L25, USP17L24, OMA1, DAB1, LRRC58,
SLC35E2B, CA13, TPK1, NCBP3, ITGB1BP1, DDT, CPSF3, RMDN1, ZNF438, RAB10, UTP25, TICAM1, GTF3C3, DCXR, B3GALNT2, H4C15, H4C14, RAB18, FBXW2, CYCS, LOC100287896, LIPT2, ZNRF2, SMIM30, OXR1,
DYNC2I2, CBLL1, ZBTB37, LSM5, CCNT1, TCAIM, RTL10, LMNB1, KMT2D, GNB1L, DDTL, AGAP11, ACOT2, TBC1D31, MOB1B, LPCAT4, CHMP6, OTULIN, SLC30A6, RUBCN, CUX1, IMPA1, GPSM2, CKAP2L, ZNF451,
TOE1, MUTYH, DZIP3, CIP2A, CHMP7, PSMD8, CEP76, ANKRD36B, ARL14EP, RSAD1, PDAP1, BUD31, SREBF2, ENDOV, XTBD1, PPP5D1P, INO80, CALM3, SUPT7L, SLC4A1AP, SCRN2, CUL9, DDX5, TUBGCP3, AVPI1,
ST3GAL3, ERLEC1, ASB3, PLAA, IFT74, ERCC6L2, RTEL1, ZNF706, RBM6, KLLN, CD63, TMEM101, ANAPC11, ALYREF, ABCF1, ZNF783, SMG7, LEMD2, ARB2A, CCAR2, PLEKHM3, NCAPD2, MRPL51, METTL21A, MAD1L1,
EXD1, CHP1, BOD1L1, TSEN15, SAMD1, RUFY2, NKIRAS2, DNAJC7, CYP51A1, PRPSAP1, GPRC5A, DAZAP2, MARCHF8, FANCD2, STOML2, KCTD3, JAK2, JAK1, GMFB, CCNI, BIRC2, IST1, TMEM167B, RABGEF1, COQ2

Factor: GATAD2B (GATA zinc finger domain containing 2B)
